Relations of Homo sapiens BMP5 in MSigDB transcription factor motif sets, through Pathway Commons

BMP5 has its expression controlled by ATP12A; FOXA1; FOXF2; FOXI1; FOXJ1; FOXO4; HOXA4; IRF1; IRF7; JUN; MAF; NR1H4; PAX2; PITX2; POU3F2; PRRX2; RFX1; SOX9; SPI1; STAT4; STAT5A; STAT5B; STAT6; TEAD1; TLX2.